GO term: NEDD8 conjugating enzyme activity
Species: Drosophila melanogaster
Database: Gene Ontology annotations
Description: Isoenergetic transfer of NEDD8 from one protein to another via the reaction X-NEDD8 + Y = Y-NEDD8 + X, where both the X-NEDD8 and Y-NEDD8 linkages are thioester bonds between the C-terminal amino acid of NEDD8 and a sulfhydryl side group of a cysteine residue.
Identifier: GO:0061654
Parent terms: is a NEDD8 transferase activity; is a ubiquitin-like protein conjugating enzyme activity
Aspect: molecular function
Evidence codes: IDA direct assay; IEA electronic annotation

Genes annotated directly (1):
- UbcE2M (NEDD8-conjugating enzyme UbcE2M): enables, IDA PMID:21931660; IEA
